plant-type cell wall cellulose biosynthetic process
Arabidopsis thaliana, Gene Ontology annotations

The chemical reactions and pathways resulting in the formation of cellulose, a linear beta1-4 glucan of molecular mass 50-400 kDa with the pyranose units in the -4C1 conformation, as part of the organization and biogenesis of the cell wall.

Identifier: GO:0052324
Synonyms: cell wall cellulose biosynthesis
Parent terms: is a cellulose biosynthetic process; is a cell wall beta-glucan biosynthetic process; is a plant-type cell wall cellulose metabolic process; part of plant-type cell wall biogenesis
Aspect: biological process
Evidence codes: IBA biological aspect of ancestor; IDA direct assay; IGI genetic interaction; IMP mutant phenotype; IPI physical interaction

Genes annotated directly (10):
- AT1G77460 (CELLULOSE SYNTHASE INTERACTIVE 3): acts upstream of or within, IGI with CSI1 PMID:24368796 | involved in, IBA
- AT2G18840 (Integral membrane Yip1 family protein): involved in, IMP PMID:23832588
- AT2G41770 (transmembrane protein, putative (DUF288)): acts upstream of or within, IGI with AT3G57420 PMID:27277162; IMP PMID:27277162; IPI with IRX1, CESA1, CEV1, IRX3 PMID:27277162; IPI with CESA1, CEV1, CESA6 PMID:27277162 | involved in, IBA
- AT3G57420 (transmembrane protein, putative (DUF288)): acts upstream of or within, IGI with AT2G41770 PMID:27277162; IMP PMID:27277162; IPI with IRX1, CESA1, CEV1, IRX3 PMID:27277162; IPI with CESA1, CEV1, CESA6 PMID:27277162 | involved in, IBA
- AT4G30260 (Integral membrane Yip1 family protein): involved in, IMP PMID:23832588
- COBL2 (COBRA-like protein 2 precursor): acts upstream of or within, IMP PMID:25583925 | involved in, IBA
- COBL7 (COBRA-like protein-7 precursor): acts upstream of or within, IGI with SHV2 PMID:35104663 | involved in, IBA
- RAB6A (Ras-related small GTP-binding family protein): acts upstream of or within, IMP PMID:29975455
- SHV2 (COBRA-like extracellular glycosyl-phosphatidyl inositol-anchored protein family): acts upstream of or within, IGI with COBL7 PMID:35104663 | involved in, IBA
- SYP61 (syntaxin of plants 61): acts upstream of or within positive effect, IDA PMID:25535279

Genes annotated directly: involved in, IBA (8):
COBL1, IRX6, COBL6, CSI1, COBL5, AT1G44120, COBL8, COB
